Set: vertebral artery occlusion
Species: Homo sapiens
Database: Harmonizome dataset DISEASES Text-mining Gene-Disease Association Evidence Scores
Set type: disease
Association: gene-disease associations from automated text-mining of biomedical literature
Measurement: association by text-mining

Genes (13):
SLC25A16, SOCS2, FOSB, NCOA1, PLAT, NOS2, CBS, PROS1, BDNF, CSF2, F3, BAX, SST
